inositol hexakisphosphate kinase activity
Homo sapiens, Gene Ontology annotations

Catalysis of the reaction: ATP + 1D-myo-inositol hexakisphosphate = ADP + diphospho-1D-myo-inositol-pentakisphosphate. The isomeric configuration of diphospho-1D-myo-inositol-pentakisphosphate (PP-IP5) is unknown.

Identifier: GO:0000828
Synonyms: IP6 kinase
Parent terms: is a phosphotransferase activity, phosphate group as acceptor; is a inositol phosphate kinase activity
Child terms with annotated genes: inositol hexakisphosphate 6-kinase activity (1); inositol hexakisphosphate 5-kinase activity (5); inositol hexakisphosphate 1-kinase activity (2)
Aspect: molecular function
Evidence codes: IBA biological aspect of ancestor; IDA direct assay; IEA electronic annotation; TAS traceable author statement

Genes annotated directly (8):
- IP6K1 (inositol hexakisphosphate kinase 1): enables, IDA PMID:10574768; TAS; IBA; IEA
- IP6K2 (inositol hexakisphosphate kinase 2): enables, IDA PMID:10574768; TAS; IBA; IEA
- IP6K3 (inositol hexakisphosphate kinase 3): enables, IDA PMID:11502751; TAS; IBA; IEA
- ITPKA (inositol-trisphosphate 3-kinase A): enables, IBA
- ITPKB (inositol-trisphosphate 3-kinase B): enables, IBA
- ITPKC (inositol-trisphosphate 3-kinase C): enables, IBA
- PPIP5K1 (diphosphoinositol pentakisphosphate kinase 1): enables, IDA PMID:17690096; TAS; IBA
- PPIP5K2 (diphosphoinositol pentakisphosphate kinase 2): enables, IDA PMID:17690096; TAS; IBA
